microRNA set: GSTP1
Species: Homo sapiens
Database: miEAA, NPInter mature

microRNAs (13):
hsa-miR-143-3p, hsa-miR-338-3p, hsa-miR-500b-5p, hsa-miR-16-1-3p, hsa-miR-195-3p, hsa-miR-362-5p, hsa-miR-4770, hsa-miR-103a-2-5p, hsa-miR-497-3p, hsa-miR-15b-5p, hsa-miR-503-3p, hsa-miR-6088, hsa-miR-424-5p
